Poliomyelitis
Homo sapiens, DisGeNET, all sources

UMLS: C0032371
Class: Disease or Syndrome

Score 0.3 or more (1):
- PVR (PVR cell adhesion molecule)

Score below 0.1, mostly text-mined (22):
- AFP (alpha fetoprotein)
- NECTIN2 (nectin cell adhesion molecule 2)
- AIC (Aicardi syndrome)
- CHAT (choline O-acetyltransferase)
- CCR5 (C-C motif chemokine receptor 5)
- CST3 (cystatin C)
- ELF4 (E74 like ETS transcription factor 4)
- FCGR3A (Fc gamma receptor IIIa)
- ICAM1 (intercellular adhesion molecule 1)
- CD46 (CD46 molecule)
- MEFV (MEFV innate immunity regulator, pyrin)
- MRC1 (mannose receptor C-type 1)
- MMUT (methylmalonyl-CoA mutase)
- PIK3CA (phosphatidylinositol-4,5-bisphosphate 3-kinase catalytic subunit alpha)
- TLR5 (toll like receptor 5)
- MIA (MIA SH3 domain containing)
- RACK1 (receptor for activated C kinase 1)
- PART1 (prostate androgen-regulated transcript 1)
- CPVL (carboxypeptidase vitellogenic like)
- LSM2 (LSM2 homolog, U6 small nuclear RNA and mRNA degradation associated)
- NECTIN4 (nectin cell adhesion molecule 4)
- VHLL (VHL like)
